# Familial Hyperaldosteronism

Organism: Homo sapiens
Source: Harmonizome dataset DisGeNET Gene-Disease Associations
Set type: disease
Association: gene-disease associations curated from genetic association studies
Measurement: genetic association by data aggregation from genome-wide association and other genetic association studies

Genes (18):
AGT, ATP1A1, ATP2B3, CACNA1D, CLCN2, CYP11B1, CYP11B2, ENPEP, FLNB, GNA12, KCNJ5, LGALS14, NR3C2, PMS2, POMC, PPP1R2C, REN, S100A6

Link: https://www.disgenet.org/browser/0/1/0/C3713420
